Set: axon guidance (GO:0007411)
Species: Caenorhabditis elegans
Database: WormEnrichr library GO Biological Process GeneRIF Predicted zscore
Set type: genes predicted for the term from their co-expression with genes already linked to it

Genes (200):
aat-3, aex-3, afd-1, agr-1, ajm-1, alg-1, apa-2, apl-1, atf-2, atgp-1, attf-4, B0198.3, bam-2, bug-1, C02B10.3, C06B8.7, C11E4.6, C29H12.6, C35E7.4, cam-1, cbp-1, cdh-1, cdh-3, cdh-9, ced-11,
ceh-20, ceh-6, cfi-1, chd-3, chd-7, che-3, chts-1, clc-8, clec-78, cnt-2, coh-1, col-76, col-99, crb-1, ctbp-1, D2005.6, daf-19, daf-3, ddr-1, ddr-2, dep-1, dex-1, dgn-1, din-1, dip-2,
dlg-1, dpy-21, dys-1, ebax-1, egl-19, egl-30, egl-46, elks-1, ephx-1, exc-7, F07C6.4, F10G8.8, F11D5.1, F14B4.1, F25F8.1, F26F12.3, F28E10.1, F33G12.6, F46H5.4, F47G4.4, F52G3.1, F53B3.3, F53B3.5, F54C8.6, F54E4.3,
fln-2, fmi-1, fmil-1, frm-3, frm-5.1, gap-2, gei-4, gei-8, gldi-9, gogo-1, gpb-1, grdn-1, hbl-1, hlb-1, hmr-1, hst-3.2, ifa-3, igcm-1, igcm-3, jac-1, jmjd-3.1, jnk-1, jph-1, K09F5.6, klc-2,
kpc-1, lad-2, ldb-1, let-526, lgl-1, lin-17, lin-59, lrch-1, lrk-1, lron-11, lrp-2, mab-20, madd-2, magi-1, max-1, mig-10, mig-15, mig-38, mig-6, miz-1, myrf-2, nab-1, ncam-1, ncx-3, nlr-1,
nrx-1, nsy-1, osg-1, pha-4, plx-1, plx-2, ptp-1, ptp-3, ptr-25, ptrn-1, R03H10.2, R09E10.5, rga-2, rga-9, rig-1, rig-3, rpm-1, rrc-1, rsf-1, sad-1, sax-3, scd-1, sdn-1, set-16, set-19,
shn-1, slo-1, sma-1, sma-9, snf-1, spc-1, sup-26, sup-37, syd-1, syd-2, syd-9, syg-1, syg-2, T28D6.4, tag-278, ten-1, tln-1, toca-1, toe-4, tol-1, ttx-1, ttyh-1, tub-2, unc-16, unc-2,
unc-33, unc-44, unc-5, unc-53, unc-6, unc-70, unc-73, unc-83, vab-1, vab-10, vab-3, W01C8.5, W03G11.4, W06H8.6, wdfy-3, Y39G10AR.11, Y43F8C.3, Y64G10A.7, Y67D8C.9, Y75B8A.6, zag-1, zfh-2, zfp-1, ZK287.1, zoo-1
